large intestine primordium
Drosophila melanogaster, Alliance of Genome Resources curated wild-type expression

A(n) primordium that develops into some embryonic large intestine. It develops from some hindgut proper primordium.

Identifier: FBbt:00005505
Parent terms: is a developing embryonic structure; is a primordium; is a posterior ectoderm derivative; part of late extended germ band embryo; part of dorsal closure embryo

Genes expressed here (35):
- fkh (fork head): (embryonic stage 11, RNA in situ); (embryonic stage 12, RNA in situ)
- Ndg (Nidogen): (embryonic stage 14, RNA in situ) PMID:30567930
- byn (brachyenteron): (embryonic stage 13, RNA in situ) PMID:11784087
- CG5928 (uncharacterized protein): (embryonic stage 12, RNA in situ); (embryonic stage 11, RNA in situ)
- nyo (nyobe): (embryonic stage 11, RNA in situ); (embryonic stage 12, RNA in situ)
- Tsf2 (Transferrin 2): (embryonic stage 11, RNA in situ); (embryonic stage 12, RNA in situ)
- dysf (dysfusion): (embryonic stage 12, RNA in situ); (embryonic stage 11, RNA in situ)
- CG7536 (uncharacterized protein): (embryonic stage 12, RNA in situ); (embryonic stage 11, RNA in situ)
- mey (morpheyus): (embryonic stage 11, RNA in situ); (embryonic stage 12, RNA in situ)
- CG4440 (uncharacterized protein): (embryonic stage 12, RNA in situ); (embryonic stage 11, RNA in situ)
- CG7016 (uncharacterized protein): (embryonic stage 11, RNA in situ); (embryonic stage 12, RNA in situ)
- mRpS29 (mitochondrial ribosomal protein S29): (embryonic stage 12, RNA in situ); (embryonic stage 11, RNA in situ)
- otp (orthopedia): (embryonic stage 12, RNA in situ) PMID:11784087; (embryonic stage 11, RNA in situ) PMID:11784087; 3 more
- CG32564 (uncharacterized protein): (embryonic stage 11, RNA in situ); (embryonic stage 12, RNA in situ)
- dbo (diablo): (embryonic stage 11, RNA in situ); (embryonic stage 12, RNA in situ)
- D (Dichaete): (embryonic stage 12, RNA in situ); (embryonic stage 11, RNA in situ)
- mRpS31 (mitochondrial ribosomal protein S31): (embryonic stage 11, RNA in situ); (embryonic stage 12, RNA in situ)
- CG11980 (uncharacterized protein): (embryonic stage 11, RNA in situ); (embryonic stage 12, RNA in situ)
- retn (retained): (embryonic stage 13, immunohistochemistry) PMID:11784087; (embryonic stage 14, immunohistochemistry) PMID:11784087
- Sox21b (Sox21b): (embryonic stage 12, RNA in situ); (embryonic stage 11, RNA in situ)
- Poxm (Pox meso): (embryonic stage 12, RNA in situ); (embryonic stage 11, RNA in situ)
- bond (james bond): (embryonic stage 11, RNA in situ); (embryonic stage 12, RNA in situ)
- CG8468 (uncharacterized protein): (embryonic stage 12, RNA in situ); (embryonic stage 11, RNA in situ)
- CG7720 (uncharacterized protein): (embryonic stage 12, RNA in situ); (embryonic stage 11, RNA in situ)
- CG13313 (uncharacterized protein): (embryonic stage 11, RNA in situ); (embryonic stage 12, RNA in situ)
- Nup54 (Nucleoporin 54kD): (embryonic stage 11, RNA in situ); (embryonic stage 12, RNA in situ)
- Msr-110 (Msr-110): (embryonic stage 11, RNA in situ); (embryonic stage 12, RNA in situ)
- dlp (dally-like): (embryonic stage 11, RNA in situ); (embryonic stage 12, RNA in situ)
- LamC (Lamin C): (embryonic stage 11, RNA in situ); (embryonic stage 12, RNA in situ)
- fng (fringe): (embryonic stage 11, RNA in situ); (embryonic stage 12, RNA in situ)
- link (link): (embryonic stage 11, RNA in situ); (embryonic stage 12, RNA in situ)
- CG7841 (uncharacterized protein): (embryonic stage 12, RNA in situ); (embryonic stage 11, RNA in situ)
- RhoGEF64C (Rho guanine nucleotide exchange factor at 64C): (embryonic stage 12, RNA in situ); (embryonic stage 11, RNA in situ)
- dpp (decapentaplegic): (embryonic stage 14, RNA in situ) PMID:11784087; (embryonic stage 13, RNA in situ) PMID:11784087
- en (engrailed): (embryonic stage 14, RNA in situ) PMID:11784087; (embryonic stage 13, RNA in situ) PMID:11784087
